# Restricted or repetitive behaviors or interests

Organism: Homo sapiens
Source: Human Phenotype Ontology gene annotations
Further genes annotated only to more specific terms: 323

A broad range of compulsive behaviors are repeated, including simple motor stereotypies and tics, as well as more complex repetitive movements or compulsions.

Genes with this phenotype in their diseases (2):
- RNU4-2 (RNA, U4 small nuclear 2): neurodevelopmental disorder with hypotonia, brain anomalies, distinctive facies, and absent language (OMIM:620851, 1/1)
- RPS6KC1 (ribosomal protein S6 kinase C1): neurodevelopmental disorder with spasticity, thin corpus callosum, and decreased brain white matter (OMIM:621460, 1/10)

Identifier: HP:0031432
Parent terms: is a Recurrent maladaptive behavior
Child terms with annotated genes: Restrictive behavior (18); Motor stereotypy (317); Repetitive compulsive behavior (13); Fixated interests (2)
